Organism: Canis lupus familiaris
Source: Gene Ontology annotations
Aspect: biological process
Evidence codes: IEA electronic annotation

Genes annotated directly: involved in, IEA (7):
- SLC5A10 (solute carrier family 5 member 10)
- TMEM144 (transmembrane protein 144)
- SLC5A11 (solute carrier family 5 member 11)
- SLC5A9 (solute carrier family 5 member 9)
- SLC50A1 (solute carrier family 50 member 1)
- LOC607647 (sodium/glucose cotransporter 1-like)
- SLC5A1 (solute carrier family 5 member 1)

Further genes annotated to more specific terms (30):
SLC5A4, AQP7, SLC2A1, AQP3, AQP11, RAB4B, HNF1A, SLC2A4, SLC2A3, SLC2A12, SLC5A3, SLC5A2, DHRS7C, LOC489640, SLC45A1, ZDHHC7, AQP1, SLC45A2, SLC2A9, AQP2, AQP10, SLC2A2, AQP9, SLC2A10, SLC26A7,
FDFT1, SLC23A1, SLC2A8, SLC2A11, PDZK1IP1

GO term: carbohydrate transmembrane transport
The process in which a carbohydrate is transported across a membrane.
Identifier: GO:0034219
Synonyms: carbohydrate membrane transport; transmembrane carbohydrate transport
Parent terms: is a carbohydrate transport; is a transmembrane transport
Child terms with annotated genes: monosaccharide transmembrane transport (27); glycerol transmembrane transport (7); gluconate transmembrane transport (1); carbohydrate import across plasma membrane (13)
